Organism: Homo sapiens
Source: Harmonizome dataset HMDB Metabolites of Enzymes
Set type: metabolite
Association: protein-metabolite associations by manual literature curation
Measurement: association by literature curation

Genes (34):
APOA1 APOA4 APOA5 APOB APOC3 APOE CD36 CEL CES1 CETP CPT1A CPT1B CPT2 DGAT1 DGAT2 LIPA LIPC LIPE LIPF LIPG LPL MGLL MOGAT1 MOGAT2 MOGAT3
MTTP P4HB PLB1 PNLIP PNLIPRP1 PNLIPRP2 PNPLA3 PNPLA4 SLC27A1

Gene list: TG(24:0/18:3(9Z,12Z,15Z)/18:3(6Z,9Z,12Z))
Link: http://www.hmdb.ca/metabolites/HMDB47567
